# testis medullary region

Organism: Mus musculus
Source: Alliance of Genome Resources curated wild-type expression
Aspect: anatomical structure

Genes expressed here (6):
- Nutf2 (nuclear transport factor 2): (TS23, RNA in situ) PMID:21267068
- Smoc1 (SPARC related modular calcium binding 1): (TS23, RNA in situ) PMID:21267068
- Hsd3b3 (hydroxy-delta-5-steroid dehydrogenase, 3 beta- and steroid delta-isomerase 3): (TS23, RNA in situ) PMID:21267068
- Hat1 (histone aminotransferase 1): (TS23, RNA in situ) PMID:21267068
- Krt8 (keratin 8): (TS26, RT-PCR) PMID:9810706
- Krt18 (keratin 18): (TS26, RT-PCR) PMID:9810706

Identifier: EMAPA:35857
Parent terms: part of testis
